Organism: Homo sapiens
Source: DIANA-TarBase v9 (part 3 of 3)

Targets supported by HITS-CLIP, PAR-CLIP, continued:
PCDH9, PCDHA10, PCDHGA1, PCDHGB5, PCF11, PCGF2, PCGF3, PCIF1, PCM1, PCNP, PCNT, PCNX1, PCNX3, PCNX4, PDCD11, PDCD4, PDCD5, PDE12, PDE3A, PDE4D, PDE7A, PDE8A, PDHB, PDIA3, PDIA5,
PDIA6, PDIK1L, PDLIM1, PDLIM5, PDPK1, PDPR, PDRG1, PDS5B, PDXK, PDZD8, PEA15, PEBP1, PEDS1, PEG10, PELI1, PEX13, PEX19, PEX26, PFKFB2, PFKFB4, PFKM, PFN1, PGAP6, PGGT1B, PGK1,
PGRMC1, PGRMC2, PHB1, PHC2, PHC3, PHF10, PHF12, PHF14, PHF19, PHF20L1, PHF24, PHF3, PHF8, PHIP, PHKA1, PHLDA1, PHLDB2, PHRF1, PHTF2, PI15, PI3, PI4KB, PIAS1, PIAS2, PIGM,
PIGS, PIGT, PIGU, PIK3CB, PIK3R1, PIK3R3, PIKFYVE, PIP4K2A, PIP5K1A, PITPNM3, PJA1, PKD2, PKIA, PKM, PKP1, PKP2, PKP4, PLA2R1, PLAGL2, PLAU, PLCG1, PLCL1, PLCXD1, PLEC, PLEKHA2,
PLEKHA3, PLEKHA6, PLEKHA8, PLEKHB2, PLEKHF2, PLEKHG3, PLEKHH1, PLEKHM2, PLEKHM3, PLK2, PLOD1, PLOD2, PLPP5, PLXNA1, PLXNB2, PLXND1, PMEPA1, PMVK, PNISR, PNN, PNO1, PNPLA6, PNPT1, PNRC2, POC1B-GALNT4,
POFUT1, POGZ, POLD3, POLDIP3, POLE, POLE3, POLG, POLR1B, POLR1F, POLR2F, POLR2M, POLR3A, POLR3C, POLR3H, POM121, POM121C, POMK, PON2, POP5, POSTN, PPHLN1, PPIF, PPIG, PPIP5K2, PPM1A,
PPM1E, PPP1CB, PPP1R10, PPP1R12A, PPP1R2, PPP1R3B, PPP1R8, PPP2CB, PPP2R2A, PPP2R5E, PPP3CA, PPP3CB, PPP3R1, PPP4C, PPP4R1, PPP4R2, PPP4R3A, PPP5C, PPP6C, PPP6R1, PPP6R3, PPRC1, PPT1, PPTC7, PRC1,
PRDM2, PRDX1, PRDX4, PRDX5, PRELID3B, PREPL, PRICKLE1, PRICKLE2, PRIM2, PRKAA1, PRKAA2, PRKAG1, PRKAR1A, PRKAR2A, PRKCE, PRKDC, PRLR, PRMT3, PRMT9, PRNP, PROK2, PROSER1, PRPF18, PRPF3, PRPF38A,
PRPF39, PRPF40A, PRPS1, PRR11, PRR12, PRR14L, PRR3, PRR5-ARHGAP8, PRR5L, PRRC2A, PRRC2C, PRTG, PSEN1, PSMA1, PSMA2, PSMA5, PSMB1, PSMB4, PSMB7, PSMC4, PSMC6, PSMD1, PSMD14, PSMD2, PSMD3,
PSMD5, PSMD9, PTAR1, PTBP2, PTCD1, PTDSS1, PTER, PTGFRN, PTK2, PTOV1, PTP4A2, PTPMT1, PTPN12, PTPN13, PTPN21, PTPN23, PTPN4, PTPRB, PTPRG, PTPRK, PTTG1IP, PUF60, PUM1, PUM2, PURA,
PURB, PUS7L, PWWP2A, PXDN, PXN, PYGL, PYGO1, PYROXD1, QPCTL, QRICH1, QSER1, QSOX1, R3HDM1, RAB11FIP1, RAB11FIP4, RAB12, RAB18, RAB22A, RAB28, RAB29, RAB35, RAB3B, RAB3GAP1, RAB4A, RAB5B,
RAB5IF, RAB6A, RAB7A, RABEP1, RABGAP1, RABGAP1L, RABGGTB, RACGAP1, RAD21, RAD23B, RAD54L2, RAI1, RALBP1, RALGAPB, RALGDS, RALGPS2, RAN, RANBP10, RANBP2, RANBP6, RANBP9, RAP1A, RAP1B, RAPH1, RARA,
RASA3, RASAL2, RASGEF1A, RASGEF1B, RAVER1, RAVER2, RB1CC1, RBAK, RBBP4, RBBP5, RBFOX2, RBIS, RBM10, RBM12, RBM15B, RBM19, RBM22, RBM23, RBM25, RBM26, RBM27, RBM38, RBM4, RBM47, RBM48,
RBM5, RBM6, RBM8A, RBMS2, RBMXL1, RBSN, RC3H1, RC3H2, RCC2, RCN1, RCN2, RCOR1, RDH13, RDH14, RDX, REL, RELN, RELT, REPIN1, RERE, RESF1, REST, RETREG2, RETREG3, REV1,
REV3L, RFC1, RFC3, RFT1, RFX1, RFX3, RFX7, RGMB, RGS3, RHEB, RHOB, RHOBTB1, RHOT1, RHOU, RIC1, RICTOR, RIF1, RIMOC1, RIMS1, RIPK2, RLIM, RMDN1, RMDN3, RMND5A, RMP24,
RNASEH1, RNF10, RNF103, RNF11, RNF113A, RNF115, RNF125, RNF138, RNF141, RNF145, RNF169, RNF181, RNF19A, RNF20, RNF213, RNF216, RNF34, RNF41, RNF43, RNF44, RNF5, RNF8, RNLS, RNMT, RNPEP,
RNPS1, RO60, ROBO1, RORA, RPA1, RPAIN, RPL28, RPL36, RPL37, RPL4, RPN1, RPS20, RPS23, RPS6KA5, RPS6KB1, RPS6KC1, RPTOR, RRAGA, RRAGD, RREB1, RRP1B, RRP8, RSRC2, RTKN2, RTN3,
RTN4, RTRAF, RUBCN, RUFY2, RUNDC1, RUNX2, RUNX3, RWDD3, RXRA, RXRB, RYBP, S100A16, S100A6, SACK1D, SACK1F, SAE1, SAFB, SAMD1, SAMD12, SAMD8, SAMHD1, SAMTOR, SANBR, SAP18, SAP30BP,
SAP30L, SAR1B, SARAF, SARS1, SART3, SASH1, SAT1, SATB1, SAV1, SBDS, SBF2, SC5D, SCAF11, SCAF4, SCAF8, SCAMP1, SCAMP3, SCAP, SCARB2, SCFD1, SCMH1, SCML1, SCN3A, SCO1, SCRN3,
SCYL1, SCYL2, SDC3, SDCBP, SDE2, SDHAF1, SDHAF2, SDHB, SEC14L1, SEC16A, SEC22A, SEC23A, SEC24A, SEC24B, SEC24C, SEC61A1, SELENOF, SELENON, SEMA3F, SEMA4C, SEMA6A, SEMA6D, SENP1, SENP2, SENP5,
SENP6, SEPTIN11, SEPTIN2, SEPTIN3, SERF2, SERINC1, SERINC3, SERP1, SERPINE1, SERTAD3, SESN1, SETD1B, SETD2, SETD5, SETX, SF1, SF3A1, SF3B2, SF3B6, SFMBT2, SFPQ, SFT2D1, SFXN4, SGIP1, SGMS1,
SGMS2, SGTA, SH3BGRL, SH3BP2, SH3BP4, SH3KBP1, SH3PXD2A, SH3RF1, SHISA5, SHMT2, SHOC2, SHROOM3, SIAE, SIAH2, SIKE1, SIN3A, SINHCAF, SIPA1, SIPA1L1, SIRT1, SIX4, SKIL, SKP1, SLBP, SLC10A7,
SLC12A2, SLC12A6, SLC15A4, SLC16A1, SLC16A6, SLC16A7, SLC18B1, SLC25A13, SLC25A16, SLC25A22, SLC25A24, SLC25A25, SLC25A32, SLC25A36, SLC25A37, SLC25A4, SLC25A44, SLC27A4, SLC29A1, SLC2A1, SLC30A4, SLC30A6, SLC30A7, SLC33A1, SLC35A4,
SLC35A5, SLC35D1, SLC35H1, SLC36A4, SLC38A1, SLC38A9, SLC39A14, SLC39A6, SLC3A2, SLC41A1, SLC44A2, SLC45A4, SLC49A4, SLC4A2, SLC4A3, SLC5A3, SLC61A1, SLC66A2, SLC6A6, SLC6A8, SLC71A1, SLC71A2, SLC7A1, SLC7A2, SLC7A6,
SLFN5, SLITRK2, SLU7, SLX4IP, SMAD2, SMAD5, SMARCA2, SMARCA4, SMARCA5, SMARCAD1, SMARCC1, SMARCD1, SMARCD2, SMC1A, SMC4, SMCHD1, SMDT1, SMG1, SMG7, SMIM13, SMIM14, SMIM15, SMNDC1, SMOC1, SMPD4,
SMPDL3A, SMURF1, SMURF2, SNAP29, SNAP91, SNRNP200, SNRNP48, SNRNP70, SNRPD1, SNTB2, SNW1, SNX12, SNX14, SNX17, SNX19, SNX2, SNX3, SOAT1, SOCS4, SOCS5, SOCS6, SOCS7, SOX11, SOX5, SOX6,
SP1, SP3, SPAG5, SPAG9, SPATA2, SPATS2, SPATS2L, SPECC1L, SPOPL, SPPL2A, SPPL3, SPR, SPRED2, SPRY2, SPRY4, SPRYD7, SPTBN2, SPTSSA, SPTY2D1, SQLE, SRCAP, SREBF1, SREBF2, SREK1, SRGAP1,
SRGAP2, SRP19, SRP9, SRPK1, SRPK2, SRPRA, SRPRB, SRRT, SRSF10, SRSF11, SRSF2, SRSF3, SRSF5, SRSF7, SS18, SSBP1, SSH2, SSX2IP, ST14, ST3GAL1, ST7, ST7L, STAMBPL1, STARD13, STARD4,
STARD7, STARD8, STARD9, STAT1, STAT3, STAU1, STEAP1, STEAP3, STING1, STK17B, STK24, STK35, STK38L, STK4, STOM, STOML2, STON1-GTF2A1L, STRAP, STRN, STRN3, STT3A, STX16, STX17, STX3, STX5,
STX6, STYX, SUCO, SUDS3, SUN1, SUPT16H, SUPT6H, SUPT7L, SURF4, SUSD1, SUSD3, SUSD6, SWAP70, SYBU, SYF2, SYMPK, SYNCRIP, SYNE2, SYNJ2, SYNJ2BP, SYNM, SYPL1, SYT1, SYT4, SYTL4,
SZT2, TACC1, TACC3, TADA1, TADA2B, TAF11, TAF1A, TAF2, TAF3, TAF4, TAF5L, TAGAP, TAGLN2, TANC2, TANK, TAOK1, TAOK2, TAP1, TARDBP, TARS1, TASOR, TASOR2, TAX1BP1, TBC1D12, TBC1D13,
TBC1D17, TBC1D23, TBC1D2B, TBC1D7, TBC1D9B, TBCC, TBCCD1, TBCD, TBCEL, TBL1XR1, TBX3, TC2N, TCAF1, TCAIM, TCEA1, TCEAL1, TCF25, TCF7L1, TCOF1, TCP11L2, TCTN3, TDG, TDP1, TDRD7, TENT2,
TENT5C, TES, TEX10, TFAP2A, TFG, TFRC, TGFBR3, TGIF2, TGM2, TGOLN2, THAP4, THBS1, THOC2, THOC5, THRAP3, THRB, TIAM1, TICRR, TIMCC, TIMELESS, TIMM23, TIMM50, TIPARP, TJP1, TLCD5,
TLE3, TLK1, TLK2, TLN1, TLN2, TLR10, TM9SF3, TMA16, TMBIM1, TMBIM4, TMBIM6, TMCC1, TMCO1, TMED10, TMED4, TMED7, TMEM106B, TMEM115, TMEM121B, TMEM127, TMEM131, TMEM131L, TMEM178B, TMEM184B, TMEM192,
TMEM200B, TMEM237, TMEM242, TMEM245, TMEM248, TMEM267, TMEM268, TMEM33, TMEM38B, TMEM39A, TMEM50B, TMEM63B, TMEM87A, TMEM9, TMEM9B, TMF1, TMOD3, TMPPE, TMT1A, TMTC2, TMTC3, TMX3, TNFAIP3, TNIK, TNKS,
TNKS2, TNPO2, TNRC18, TNRC6B, TNRC6C, TOB1, TOB2, TOLLIP, TOMM34, TOMM6, TOMM70, TONSL, TOP1, TOP2A, TOP2B, TOPORS, TOR1AIP1, TOR1AIP2, TOR1B, TP53BP1, TP53INP1, TPCN1, TPM3, TPP1, TPRG1L,
TPT1, TPX2, TRA2A, TRA2B, TRAF4, TRAF6, TRAK1, TRAM2, TRAP1, TRAPPC1, TRDMT1, TRIAP1, TRIM2, TRIM24, TRIM36, TRIM38, TRIM39-RPP21, TRIM41, TRIM44, TRIM59, TRIM67, TRIM71, TRIM8, TRIM9, TRIO,
TRIP11, TRIP12, TRIP6, TRIQK, TRIR, TRMT6, TRPS1, TRPV3, TRRAP, TSC1, TSC22D2, TSKU, TSLIG2, TSLIG3A, TSLIG3B, TSPAN14, TSPAN17, TSPAN33, TSPYL1, TSPYL4, TSR1, TTBK2, TTC17, TTC39A, TTC7B,
TTI1, TTL, TTLL12, TTPAL, TUBB, TUBD1, TUBGCP4, TUFT1, TULP4, TUT4, TUT7, TXN2, TXNDC11, TXNDC12, TXNL1, TXNRD1, U2AF2, U2SURP, UACA, UBA1, UBA52, UBA6, UBAC1, UBAP1, UBE2B,
UBE2D1, UBE2G2, UBE2H, UBE2K, UBE2L3, UBE2N, UBE2O, UBE2Q1, UBE2T, UBE2W, UBE3A, UBE3C, UBE4A, UBE4B, UBL4A, UBLCP1, UBN1, UBQLN1, UBQLN2, UBQLN4, UBR4, UBR7, UBTD2, UBXN2B, UBXN7,
UCHL1, UCK2, UFM1, UGDH, UHMK1, UHRF2, ULK1, ULK4, UNC13A, UNC5D, UPF2, UQCR10, URB1, URB2, URM1, USF1, USF3, USP1, USP11, USP14, USP15, USP16, USP20, USP21, USP22,
USP24, USP25, USP31, USP33, USP34, USP37, USP46, USP48, USP5, USP53, USP7, USP8, USP9X, USPL1, UTP20, UTP3, UTRN, UXS1, VAMP7, VANGL1, VANGL2, VAPB, VARS1, VBP1, VCP,
VDAC1, VDAC2, VDAC3, VEGFA, VEZT, VIRMA, VKORC1L1, VMA21, VPS13A, VPS13B, VPS13D, VPS36, VPS37C, VPS4A, VPS50, VPS54, VPS8, VSTM2L, WAC, WAPL, WARS2, WASHC4, WASHC5, WASL, WBP11,
WDCP, WDFY3, WDR1, WDR13, WDR26, WDR3, WDR33, WDR36, WDR4, WDR43, WDR44, WDR45B, WDR46, WDR53, WDR55, WDR6, WDR7, WDR73, WDR75, WDR83OS, WEE1, WFS1, WIPF2, WIPI2, WIZ,
WNK1, WNT7B, WSB1, WSB2, WTAP, WWC1, WWC3, WWP1, WWTR1, XAB2, XIAP, XPO1, XPO4, XPO7, XPOT, XPR1, XRCC5, XRCC6, XRN1, XYLT1, YAF2, YBX1, YES1, YIPF4, YKT6,
YLPM1, YME1L1, YOD1, YPEL2, YTHDC1, YTHDF1, YTHDF2, YTHDF3, YWHAB, YWHAH, YWHAQ, YWHAZ, YY1, ZBED1, ZBED4, ZBED6, ZBTB10, ZBTB11, ZBTB14, ZBTB20, ZBTB33, ZBTB39, ZBTB4, ZBTB41, ZBTB43,
ZBTB44, ZBTB7A, ZC2HC1A, ZC3H12C, ZC3H14, ZC3H15, ZC3H7A, ZC3HAV1, ZC3HAV1L, ZCCHC14, ZCCHC2, ZCCHC24, ZCCHC3, ZDHHC23, ZDHHC5, ZDHHC7, ZFAND3, ZFHX3, ZFHX4, ZFP36L1, ZFP91, ZFR, ZFTA, ZFX, ZFYVE21,
ZFYVE26, ZGRF1, ZHX1, ZHX2, ZHX3, ZKSCAN1, ZMAT2, ZMIZ2, ZMPSTE24, ZMYM1, ZMYM2, ZMYM6, ZNF100, ZNF106, ZNF12, ZNF121, ZNF134, ZNF136, ZNF148, ZNF180, ZNF200, ZNF207, ZNF236, ZNF24, ZNF260,
ZNF264, ZNF267, ZNF268, ZNF274, ZNF280C, ZNF281, ZNF329, ZNF362, ZNF384, ZNF385A, ZNF41, ZNF410, ZNF426, ZNF43, ZNF430, ZNF445, ZNF451, ZNF460, ZNF462, ZNF469, ZNF496, ZNF516, ZNF518B, ZNF562, ZNF592,
ZNF597, ZNF609, ZNF618, ZNF625, ZNF639, ZNF644, ZNF654, ZNF655, ZNF664, ZNF670, ZNF681, ZNF703, ZNF706, ZNF708, ZNF711, ZNF714, ZNF724, ZNF737, ZNF768, ZNF770, ZNF780B, ZNF8, ZNF805, ZNF808, ZNF827,
ZNF92, ZNFX1, ZNHIT6, ZNRF3, ZRANB1, ZSCAN25, ZSWIM6, ZUP1, ZW10, ZXDC, ZYG11A, ZYG11B, ZZEF1, ZZZ3

Targets supported by HITS-CLIP, PAR-CLIP, Western Blot (1):
CCND2

Targets supported by HITS-CLIP, PAR-CLIP, Western Blot, qCLASH (2):
MDM2 MYC

Targets supported by HITS-CLIP, PAR-CLIP, qCLASH (273):
AAK1, ABL2, ACTR2, AGO2, ANKRD52, API5, ARFGAP3, ARHGAP26, ARID1B, ARID5B, ARIH1, ARPP19, ATF6B, ATP5F1B, ATP5MC3, ATP9A, ATR, BAZ1B, BLTP2, BMAL2, BMP2K, BTG2, BZW1, CAPZA1, CARMIL1,
CCND1, CDH1, CDK13, CDK5RAP3, CDR2L, CERS6, CHD1, CHD2, CHUK, CLTC, CNOT9, COLGALT1, COMMD2, COPS2, COPS4, COX5A, CRKL, CTC1, CTSA, DCAF7, DDI2, DDX21, DDX5, DHX15, DNAJA2,
DOCK1, DPY19L1, DST, DUSP1, DYNC1H1, EEF1G, EEF2, EIF3A, EIF3B, EIF4B, EIF4EBP2, ELP2, ENTPD7, EPHA2, EREG, ERLIN1, ERP29, ETF1, FAM8A1, FANCA, FANCD2, FANCM, FASN, FBXL20, FBXO11,
FERMT2, FHIP2A, FOSL1, FOXO3, GABARAPL2, GAN, GFPT1, GGNBP2, GLG1, GORAB, GRK2, GSPT1, GTF2A1, H3-5, HARS1, HAUS1, HIC1, HK2, HM13, HNRNPA2B1, HPS3, HSP90AA1, HSP90B1, HSPA13, HSPA8,
HSPA9, HSPG2, HTT, ICE1, ICMT, IER3, INPP5B, INTS1, INTS8, IREB2, IRGQ, IRS1, ITGA2, ITPRID2, KHNYN, KIAA2013, KITLG, KMT2B, KMT2C, KPNA4, KPNA6, LAMC1, LGR4, LOC112694756, LRBA,
LRRC58, LRRC59, LSM4, MACF1, MAP3K9, MDFIC, MED13, MEX3A, MKNK2, MLEC, MMD, MRPL15, MT-CO2, MT-CYB, MT-ND4, MTCL1, MTSS2, NABP1, NDUFA6, NDUFB5, NPAT, NSA2, NUCKS1, NUP205, PABPC1,
PALM2AKAP2, PANK3, PCSK9, PELI2, PGAM1, PHF23, PIM1, PIM3, PIP4K2B, PLCG2, PMAIP1, POGK, POLR1A, PPM1D, PPP1CC, PPP2R5C, PRDX3, PRKAG2, PRKCA, PRPF8, PSAP, PSD3, PSMB2, PSMD13, PSME4,
PTBP3, QKI, RAB10, RAPGEF2, RBM14, REEP3, REEP5, RPAP2, RPL13A, RPLP0, RPS6KA3, RRM1, RRM2B, RTF1, SCD, SECISBP2L, SERINC2, SESN2, SET, SETDB1, SF3B1, SF3B3, SFT2D2, SGCB, SH3D19,
SH3GLB1, SLAIN2, SLC25A3, SLC35F5, SLC4A7, SLK, SLTM, SMC3, SMC5, SMCR8, SON, SOWAHC, SOX4, SPEN, SPTLC2, SRFBP1, SRGN, SRP68, SRRM2, SSH1, STT3B, SYNGR2, TET3, TGFB2, TGFBI,
TGFBR1, TM7SF3, TM9SF2, TNFRSF10B, TNFRSF21, TNPO1, TNPO3, TOMM20, TPM4, TPP2, TPR, TRAM1, TRIB1, TSPYL2, TUBA1B, TUBB4B, TXLNA, TXNDC5, UBE2G1, UBE2V2, UBE2Z, UBN2, UBR5, UGCG, UQCRB,
URI1, USP10, USP3, USP40, VASP, VPS13C, VPS35, WBP2, XPO5, YARS1, YWHAE, YWHAG, ZBTB37, ZDHHC18, ZFC3H1, ZIC5, ZKSCAN2, ZNF107, ZNF138, ZNF292, ZNF414, ZNF680, ZXDA

Targets supported by HITS-CLIP, Western Blot (3):
- BCL6 (BCL6 transcription repressor)
- PAK3 (p21 (RAC1) activated kinase 3)
- VIM (vimentin)

Targets supported by HITS-CLIP, qCLASH (124):
SYNJ2BP-COX16, ENSG00000268173, DOCK9, ASAH1, RIGI, UGGT1, RPS3A, TUG1, BSDC1, PDCD6IP, NCS1, TCF7L2, RBM39, PLAUR, MAP2K4, RNF139, ENSG00000283321, FAM107B, CTH, RASA1, COPB1, LRRC41, ADAMTS12, SOX9, FITM2,
RAP2B, SPRED1, NSUN2, DDX18, ENSG00000282034, ZNF431, SRSF1, PDE5A, FUS, RSF1, ZPR1, ECPAS, STXBP5, ROCK2, RALGAPA1, SORT1, PDS5A, E2F3, PICALM, KCNQ4, KDM3A, FZD1, CDK5R1, MBD2, HTATIP2,
RPS6, DSTN, DPH1, MYO1C, RPL9, STX12, PSMD8, SLC30A1, MMS19, SPCS3, RGPD5, ABT1, SELENOS, CELSR1, HIF1AN, TBC1D4, DCUN1D4, RTL6, ARRDC4, NRDC, AK5, CD109, PITPNB, AREG, WDR77,
MRPS27, PDK3, GNAI3, NTM, NHLRC2, LMLN, RBM41, CD24, PPP1R3D, ASAP2, ACVR1B, USP4, UBE2C, NDUFAF5, ITPR2, ACOX1, SPAST, YAP1, PYGO2, SLC1A1, ATP6V0D1, DNAJC25-GNG10, MYPOP, DYRK2, HSPE1-MOB4,
ABCC2, MT-ND1, VTA1, FN1, USP47, PPME1, UBE2Q2, PTPRM, APH1B, RPS10-NUDT3, PREX2, HACE1, PRPF4, PDIA4, ENSG00000286239, ATP5F1E, APEH, CEP57, VPS26A, MACO1, FUT4, TCP1, CCDC117, SPINT1

Targets supported by Luciferase Reporter Assay, PAR-CLIP (1):
RB1

Targets supported by Microarrays (338):
AANAT, ABCG5, ACD, ACKR1, ACOX2, ACSF3, ADAD2, ADAM19, ADAM20, ADAMTSL4, ADGRE3, AICDA, AIRE, ALKAL2, AMPD1, ANKMY2, ANKS4B, AOC3, APOBEC3B, AS3MT, ASIP, ATP4A, ATP6V0A4, ATP6V1E2, AUNIP,
AVPR2, AZU1, B3GALT5-AS1, BEND5, BIN2, BIRC5, BPIFA3, C19orf73, C1orf216, C20orf141, CALY, CBS, CCDC137, CCDC142, CCDC146, CCDC15, CCDC150, CCDC178, CCL16, CCL4, CCNE2, CCR3, CCR4, CD101, CD300LF,
CD3D, CD8B, CDC45, CDRT15, CEBPA, CENPU, CEP72, CFAP45, CHAF1B, CHRM2, CHST7, CIART, CKAP2L, CKM, CLCN2, CMTM1, CNMD, COX7A1, CPXM2, CRIP3, CRYGN, CRYGS, CXCL9, DDX19A, DFFB,
DLEU7, DLX3, DMKN, DNA2, DNHD1, DRD3, DUSP21, DUSP9, DYNLT2B, E2F8, EDN1, EIF3C, EME1, ENDOU, EPN3, EPS8, ERFE, ERICH6, ERP27, EVA1A, EYA2, F9, FAM194C, FAM221A, FBLN5,
FBXO6, FGF16, FGR, FOXA3, FOXJ1, FOXS1, FUT3, GFER, GGH, GGT1, GINS4, GJA10, GMNC, GNAT2, GP9, GPHRB, GPR143, GPR146, GPR3, GRID2, GSTT2, H2AP, H3-3A, HAPLN1, HAPLN3,
HBQ1, HBZ, HEMGN, HOXC13, HS3ST5, HSF2BP, HSF5, HYAL1, ID1, IFI27L1, IFNL2, IFT25, IGSF22, IL1R2, IMPA2, INAVA, INHBE, INKA2, INPP5E, INSL6, IQCC, IVL, JAKMIP3, KASH5, KCNC4,
KCNG2, KCNJ11, KCNRG, KIF24, KLHL40, KRT20, KRT71, KRT76, KRTAP19-3, KRTAP7-1, KRTAP9-4, LAIR1, LCE2B, LCN1, LEFTY1, LENG8, LHFPL6, LINC01558, LMNTD1, LRRC25, LRRC52, LRRC73, LTA, LTF, LY6H,
LYVE1, MAP3K7CL, MARCO, MATN4, MCM10, MELK, METTL2B, MINAR1, MIS18A, MND1, MNS1, MRGPRX2, MRPL37, MT-ND6, MTFR2, MUC1, MUC15, MYCBPAP, MYH13, MYL2, MYOT, NCAPG, NIBAN3, NID2, NMUR2,
NPAP1, NPHS2, NPM3, NRGN, NTF3, NTRK1, NTS, NUF2, ODAD4, OPN1SW, OR10H1, OR1C1, OR51B4, OR51E1, OR52D1, PAEP, PAQR6, PARP16, PFAS, PHKG1, PIH1D2, PIK3C2G, PLA2G2F, PMCH, POMC,
PRDM14, PRELID3A, PRKCQ, PRLHR, PRPH2, PRSS21, PRSS54, PRXL2B, PSRC1, PTGIS, PTPRH, QTRT2, RAB36, RAB37, REG4, RERGL, RFPL3S, RGN, RGS13, RILPL1, RLN2, RMI2, RNASEH2A, RNF148, RNF208,
RNF32, RNF39, RPL38, RPS11, RPS6KL1, S100G, SACK1E, SASS6, SCG5, SCGB1D2, SDF2L1, SDR9C7, SEC31B, SECISBP2, SGCA, SGO1, SHISA4, SKA1, SKA3, SLC13A5, SLC22A12, SLC22A13, SLC26A8, SLC27A2, SLC31A1,
SLC35F4, SLC37A4, SLC39A2, SLC51A, SLC68A1, SMIM22, SMIM24, SMR3B, SOHLH2, SP140, SPA17, SPATA31G1, SPC24, SPC25, SPINK2, SPMAP2, SPNS2, SPTA1, STPG4, STS, SULF2, SYT2, TAAR9, TACR3, TAS1R2,
TAS2R16, TAS2R38, TBC1D8, TBX4, TCF19, TCP11, TEAD3, TERT, TEX19, TIMP4, TLE2, TMED6, TMEM176A, TMEM187, TMEM26, TMPRSS12, TMPRSS3, TMSB4X, TRAIP, TRH, TRIM68, TSLIG1, TWIST1, UBASH3A, UBQLN3,
UBQLNL, WARS1, WFIKKN2, ZBTB32, ZC2HC1B, ZDHHC19, ZNF211, ZNF239, ZNF385D, ZNF519, ZNF718, ZNF74, ZNF823

Targets supported by Microarrays, PAR-CLIP (46):
ARGLU1, DDIAS, C4orf46, ZNF273, CDCA5, B3GNT5, PUS10, PLK1, CHAMP1, LPCAT1, KIF2C, SCRIB, S100A14, CR2, STC2, STRADB, RCC1, UAP1L1, TMEM216, SCGB3A2, ATP1B1, PDP2, TYMS, RPL27A, MACC1,
CEBPB, RAD51AP1, AZIN1, EBP, MS4A1, CNOT3, PLEK, PRAME, RND3, LCK, SMAGP, CDT1, ATXN3, LIF, DVL1, KIF15, GCLM, HSPBAP1, C5orf34, NUDT4, RASSF3

Targets supported by Microarrays, PAR-CLIP, qCLASH (3):
- MIDN (midnolin)
- NEK2 (NIMA related kinase 2)
- SKP2 (S-phase kinase associated protein 2)

Targets supported by Microarrays, qCLASH (6):
- TMT1B (thiol methyltransferase 1B)
- CALM3 (calmodulin 3)
- FTH1 (ferritin heavy chain 1)
- LRP5 (LDL receptor related protein 5)
- TTC13 (tetratricopeptide repeat domain 13)
- PKN1 (protein kinase N1)

Targets supported by PAR-CLIP (1082):
AAAS, AAR2, AATF, ABCF3, ABHD10, ACADM, ACE, ACIN1, ACOT9, ACSS1, ACTG1, ACVR1, ADA, ADAM15, ADAMTS10, ADAP1, ADGRF1, ADM2, AHCY, AHR, AK2, AKNA, AKT1S1, AKT3, ALDH1B1,
ALDH4A1, ALDH9A1, ALG1, ALG11, ALG2, ALG3, ALKBH4, ALYREF, AMMECR1, ANAPC1, ANAPC15, ANAPC2, ANAPC5, ANKLE2, ANKRD42, ANKRD54, AOC2, AP1S1, AP1S2, AP1S3, AP2S1, APBA3, APOBEC3C, APOLD1, AQP11,
AQP8, ARAF, ARAP3, ARC, AREL1, ARHGAP23, ARHGAP45, ARHGDIA, ARHGEF1, ARHGEF2, ARHGEF25, ARID3B, ARL13B, ARL14EPL, ARNT, ARRDC1, ASAP3, ASB1, ASB3, ASB4, ASS1, ATF7, ATG13, ATG16L1, ATG4D,
ATN1, ATP13A3, ATP5F1C, ATP5MC2, ATP8B2, ATPSCKMT, AURKB, B2M, B3GALT5, B3GNT7, B3GNT9, B4GALNT1, B4GALNT4, B4GALT3, B4GALT7, BABAM2, BACC1, BAG6, BAIAP2, BAK1, BATF2, BAX, BBC3, BBS10, BBS4,
BCL3, BEND4, BKGD, BLCAP, BLOC1S6, BNIP3L, BOC, BRDT, BRF2, BRI3BP, BRMS1, BRMS1L, BSCL2, BSPRY, BST2, BTG3, C11orf24, C11orf52, C11orf58, C12orf76, C19orf47, C1QL4, C1S, C3orf38, C5orf15,
C6orf132, C8orf33, CA13, CACNB3, CALD1, CALML4, CAPRIN2, CARHSP1, CASP1, CASP8AP2, CATSPERB, CAV2, CAVIN1, CBFB, CBX6, CBX7, CC2D1A, CCAR2, CCDC124, CCDC14, CCDC183, CCDC9, CCDC9B, CCN1, CCT7,
CD38, CD63, CD81, CDC25C, CDC37, CDCA7, CDH24, CDK2AP1, CDKN1B, CEACAM19, CENPBD1P, CENPH, CENPQ, CEP128, CEP164, CFAP54, CHAC2, CHCHD5, CHST6, CHURC1, CIZ1, CKAP4, CLDN11, CLDN12, CLDND1,
CLEC17A, CLK4, CLN3, CLNS1A, CLTA, CNNM4, CNTF, COA5, COG2, COL19A1, COMMD6, COMMD7, COPRS, COPS5, COPS7B, COQ10A, COQ4, COQ7, CORO6, COX15, COX6C, CPAP, CRCP, CREB3, CREBZF,
CRK, CRTC2, CTNNA1, CTRC, CUTC, CXCL1, CXCL16, CXCR4, CYB561, CYB561D2, CYB5D1, CYP24A1, CYP2U1, DAB2, DAB2IP, DAZAP1, DAZAP2, DBI, DDX47, DEPDC4, DERL3, DGAT1, DGUOK, DHX16, DIMT1,
DKC1, DLL4, DMAC1, DMAC2, DMPK, DNAAF3, DNAH7, DNAH8, DNAJB4, DNAJC14, DNAJC5G, DNASE1, DNPEP, DONSON, DRG2, DSC2, DUSP22, DUT, E2F2, ECHDC2, ECHS1, EEF1AKMT4, EFHC1, EFHD2, EGFLAM,
EGLN3, EHMT1, EIF1AD, EIF2B2, EIF2S2, EIF3D, EIF5AL1, ELAVL3, ELFN2, ELK1, ELK4, ELMO2, ELMO3, ELP5, EMB, EMG1, EMSY, ENO1, ENSA, ENSG00000255730, ENSG00000258674, ENSG00000285304, ENTR1, EPHA1, EPHB2,
ERLEC1, ERRFI1, ESCO2, ESS2, ETFA, ETV3, EXOC7, EXOG, EXOSC7, EXOSC9, EYA4, FAAH2, FADD, FAM13A, FAM43A, FAM47C, FAM53B, FAM53C, FAN1, FANCG, FASTK, FASTKD5, FAT2, FBRS, FBXL3,
FBXO2, FBXO27, FBXO46, FBXO7, FCRLA, FECH, FGF18, FGFBP1, FIBCD1, FICD, FIGN, FKBP10, FKBP11, FKBP8, FKRP, FLAD1, FLVCR2, FNTA, FPGT, FRMD4B, G6PD, GABBR1, GADD45B, GBP1, GCC1,
GCLC, GCNT2, GCNT4, GCOM1, GEN1, GFOD1, GFUS, GJA3, GLIS2, GLP2R, GMEB2, GNG5, GNL3L, GOLM1, GOSR1, GPAM, GPATCH4, GPBP1L1, GPC1, GPR15, GPR156, GPR174, GPR176, GPR63, GPR65,
GPS1, GRINA, GSE1, GSTO2, GTF2F2, GTF3A, GTPBP1, H2AC4, H2AZ1, H2BC14, H3-3B, HADH, HAO1, HAX1, HBE1, HCFC1, HCLS1, HDAC11, HDAC2, HDGF, HELB, HEMK1, HGH1, HGS, HHATL,
HIST1H3B, HLA-A, HLA-C, HLA-DQA1, HMBOX1, HMBS, HMG20B, HMGB1, HMGB3, HMOX2, HOXA10, HOXB3, HOXB9, HOXC8, HOXD9, HSD17B4, HSPA5, HSPB8, HSPBP1, IFI44L, IFIH1, IGF2, IGF2BP2, IGF2BP3, IGFBP2,
IGLL1, IGLL5, IGSF9, IKBKB, IL17RD, IL1B, IL21R, IL2RB, IL6R, ILF2, ILF3, ILK, INO80E, IP6K2, IRAK1, IRF8, IST1, ITGA3, ITGA4, ITGB1, ITPA, IWS1, JADE3, JMJD1C, JPT1,
JRKL, JUP, KAT2A, KAT5, KCNA2, KCNC1, KCNG1, KCNH2, KCNH6, KCNJ14, KCNJ15, KCNJ16, KCNS3, KCTD14, KCTD19, KCTD2, KDELR2, KEL, KHDRBS1, KIAA0040, KIAA0930, KIAA1755, KIF22, KIF26A, KIRREL1,
KLC1, KLF13, KLHL25, KRI1, KRT80, KRT81, L2HGDH, LAD1, LAGE3, LAMB3, LARGE2, LDAF1, LDHA, LEP, LIN28A, LIN28B, LINC03040, LITAF, LPL, LRP3, LRPAP1, LRRC47, LRRC8C, LRRN1, LSM1,
LSM2, LTBP3, LTBP4, LTBR, LUC7L, LY6E, LY6G5B, LY75, LYRM2, M6PR, MACROD2, MACROH2A1, MAN2A2, MANF, MAP1S, MAP2K3, MAP3K11, MAP3K20, MAP3K5, MAPK11, MAPT, MAU2, MAVS, MCAM, MCM2,
MCOLN2, MECP2, MED1, MED11, MED15, MED21, MEPCE, MESP1, METTL13, METTL15, METTL21A, METTL23, METTL8, MEX3C, MFAP5, MGST1, MIB1, MICB, MIER2, MIS12, MIS18BP1, MISP, MKRN3, MLX, MMP14,
MNDA, MOB1B, MORC2, MORN2, MOSMO, MPPE1, MPV17, MREG, MRFAP1L2, MRGBP, MRM3, MRNIP, MROH6, MRPL11, MRPL19, MRPL49, MRPL54, MRPL55, MRPS16, MRPS2, MRPS25, MRPS7, MRTFA, MRTO4, MSH5,
MSN, MTAP, MTERF1, MTFR1, MTMR14, MTRNR2L5, MTRNR2L8, MUC3A, MUC5B, MUL1, MVD, MX1, MYBL2, MYH4, MYL6B, MYO19, N4BP3, NAB2, NAGA, NAIF1, NALF2, NARS2, NAT16, NBL1, NBPF14,
NBPF15, NCBP2AS2, NCLN, NDOR1, NDUFAF2, NDUFB10, NDUFS3, NDUFV1, NDUFV3, NECTIN1, NECTIN4, NEDD8, NEURL1B, NFKB2, NGRN, NINJ1, NINL, NIPAL1, NIPSNAP1, NIT1, NKIRAS2, NKX6-1, NME6, NOC4L, NOG,
NOLC1, NOSIP, NPM1, NPR3, NPRL3, NQO2, NR0B1, NR2F6, NSFL1C, NUCLEOLIN, NUDCD1, NUDCD3, NUDT9, NUP58, NUP85, NXPE3, OAF, OARD1, OAS3, OASL, OAZ2, OCLN, OGFOD1, OGFOD3, OLFML1,
OLR1, OR2B6, OTUD4, OXCT1, PABPN1, PAFAH1B2, PAK6, PARP1, PARP11, PARP9, PARS2, PAX5, PCDH10, PCLAF, PCMTD2, PCYT1A, PDCL3, PDP1, PELO, PER2, PEX6, PFDN1, PHACTR2, PHB2, PHF2,
PHF21B, PHF5A, PIGP, PIK3AP1, PIK3C2A, PIR, PISD, PIWIL4, PKMYT1, PLA2G4A, PLCB3, PLEK2, PLEKHG5, PLEKHH3, PLIN3, PLP2, PLPP3, PLXNB3, PNKD, PNMA5, PNPLA8, POLD1, POLD2, POLDIP2, POLM,
POLR1D, POLR1H, POLR2A, POLR2C, POLR2D, POP1, POU2F2, PPAN-P2RY11, PPARD, PPARGC1A, PPCS, PPIA, PPIE, PPM1B, PPP1CA, PPP1R15B, PPP1R1C, PRDM16, PRKACA, PRKCSH, PRKRIP1, PRKX, PROCR, PRPF19, PRSS22,
PSD4, PSMB6, PSME2, PSME3IP1, PSMF1, PSMG3, PSMG4, PSPC1, PSTPIP2, PTAFR, PTBP1, PTMA, PTPA, PTPN2, PTPRS, PXDC1, PXMP4, PXT1, PYCR2, PYM1, RAB11A, RAB11FIP5, RAB13, RAB14, RAB15,
RAB1B, RAB23, RAB34, RADX, RANBP1, RANBP3, RANGRF, RAP1GAP2, RASL10A, RBBP8, RBM11, RBM15, RBM3, RBM43, RBX1, RCE1, RECQL4, RERG, REXO1, RGL2, RGP1, RHOH, RILPL2, RIMBP3, RIOK3,
RNF111, RNF187, RNF214, RNF38, RNF4, RNF40, RNF6, RNFT1, RPF1, RPL15, RPL3, RPL30, RPL31, RPLP2, RPP14, RPP38, RPS15A, RPS29, RRAS, RRM2, RRP15, RSU1, RUNX1, RUVBL1, RWDD1,
SAFB2, SAMD4B, SAMSN1, SARM1, SASH3, SBNO2, SCARB1, SCYL3, SDF2, SDHC, SEC61A2, SELENOI, SEMA4B, SEMA5B, SEMA7A, SERPINB5, SERTAD2, SETD4, SETD7, SFSWAP, SGPL1, SGSH, SH2B2, SH3GL1, SH3PXD2B,
SHFL, SIDT2, SIGMAR1, SIRT4, SIRT7, SKIC3, SLAMF1, SLC10A5, SLC11A2, SLC1A5, SLC22A31, SLC25A33, SLC2A14, SLC35A2, SLC35E1, SLC35E2B, SLC37A3, SLC39A10, SLC39A7, SLC46A1, SLC6A4, SLC8B1, SLC9A7, SLCO4A1, SLFN12,
SMAD3, SMARCB1, SMARCC2, SMG9, SMIM7, SMPD3, SNAP47, SNAPC4, SNAPC5, SNHG32, SNPH, SNRK, SNRPE, SNX15, SNX18, SOCS2, SOD2, SOX12, SOX8, SP140L, SPART, SPATA13, SPINT2, SPRTN, SQSTM1,
SRC, SRRM1, SRSF9, SS18L2, SSR1, ST3GAL2, ST6GALNAC6, STAT2, STIM1, STIP1, STK11, STK40, STMN1, STMP1, STN1, STOML1, STOX2, STRN4, STX11, STYK1, SUB1, SUCNR1, SUGP1, SUGT1, SUMO3,
SUN2, SYNGAP1, SYNPO, SYVN1, SZRD1, TAB2, TACO1, TAF6L, TAF7, TAFAZZIN, TAPBP, TAS2R20, TATDN2, TBC1D20, TBC1D22A, TBC1D5, TBX1, TCF4, TENT5A, TEP1, TERF2, TEX261, TEX264, TFPI, TGFB1,
TGFBR2, THAP11, THAP5, THAP6, THEMIS2, THUMPD1, TIGD2, TINAG, TK1, TKFC, TM2D3, TMC4, TMED3, TMED7-TICAM2, TMED9, TMEM101, TMEM123, TMEM129, TMEM147, TMEM161A, TMEM170A, TMEM186, TMEM205, TMEM219, TMEM223,
TMEM25, TMEM41A, TMEM51, TMEM68, TMEM86A, TMEM94, TNFAIP8, TNFRSF10D, TNFRSF12A, TNIP1, TNRC6A, TOMM7, TOR2A, TPD52, TPD52L1, TPM2, TPRKB, TPRN, TRIM11, TRIM13, TRIM21, TRIM22, TRIM27, TRIM35, TRIM4,
TRIM5, TRIM61, TRIM65, TRIM72, TRIT1, TRMT10C, TRUB2, TSC22D4, TSHZ3, TTC33, TTI2, TUBB6, TUT1, TWF1, TXNIP, TXNL4A, TXNL4B, TYK2, TYW5, UBAC2, UBC, UBE2D2, UBE2D3, UBE2M, UBIAD1,
UBXN8, UCP2, ULBP3, UNG, UQCC4, URGCP, URGCP-MRPS24, USP26, USP27X, VAMP2, VAT1, VCF2, VCL, VGLL4, VMA22, VPS26C, VPS52, VWA3B, VWA7, WBP1L, WDR12, WDR20, WDR27, WDR37, WDR41,
WDR74, WDR82, WLS, WNK4, XPC, XPNPEP2, XRCC3, XRRA1, YARS2, YIPF3, YRDC, ZBED10P, ZBTB25, ZBTB35, ZBTB38, ZBTB40, ZBTB45, ZBTB7B, ZC3H10, ZC3H11B, ZC3H18, ZDHHC3, ZFAND1, ZFP41, ZFP64,
ZFP82, ZFP90, ZFYVE19, ZIC2, ZIK1, ZMAT3, ZMYM5, ZMYND15, ZNF10, ZNF217, ZNF282, ZNF317, ZNF318, ZNF33A, ZNF37A, ZNF429, ZNF432, ZNF449, ZNF48, ZNF511, ZNF518A, ZNF547, ZNF551, ZNF552, ZNF566,
ZNF574, ZNF579, ZNF585B, ZNF622, ZNF623, ZNF626, ZNF627, ZNF646, ZNF675, ZNF676, ZNF678, ZNF679, ZNF689, ZNF692, ZNF701, ZNF726, ZNF730, ZNF735, ZNF738, ZNF75A, ZNF761, ZNF77, ZNF774, ZNF776, ZNF800,
ZNF804A, ZNF85, ZNHIT3, ZSCAN16, ZSCAN29, ZSCAN32, ZWINT

Targets supported by PAR-CLIP, qCLASH (25):
- HMMR (hyaluronan mediated motility receptor)
- MED19 (mediator complex subunit 19)
- KMT5C (lysine methyltransferase 5C)
- IVD (isovaleryl-CoA dehydrogenase)
- PRSS8 (serine protease 8)
- DSG2 (desmoglein 2)
- SACK1H (scaffolding CK1 anchoring protein H)
- NUAK2 (NUAK family kinase 2)
- CCT2 (chaperonin containing TCP1 subunit 2)
- NDUFB2 (NADH:ubiquinone oxidoreductase subunit B2)
- GAPDH (glyceraldehyde-3-phosphate dehydrogenase)
- PNPLA2 (patatin like domain 2, triacylglycerol lipase)
- CPSF1 (cleavage and polyadenylation specific factor 1)
- CXCL5 (C-X-C motif chemokine ligand 5)
- RPL23 (ribosomal protein L23)
- MT-ND5 (mitochondrially encoded NADH dehydrogenase 5)
- MYD88 (MYD88 innate immune signal transduction adaptor)
- ZFP36 (ZFP36 zinc finger CCCH-type)
- RRP36 (ribosomal RNA processing 36)
- BIRC2 (baculoviral IAP repeat containing 2)
- UQCRFS1 (ubiquinol-cytochrome c reductase, Rieske iron-sulfur polypeptide 1)
- PABPC4 (poly(A) binding protein cytoplasmic 4)
- TMED5 (transmembrane p24 trafficking protein 5)
- NOMO1 (NODAL modulator 1)
- PGD (phosphogluconate dehydrogenase)

Targets supported by Western Blot (2):
SNAI1, ACTA2

Targets supported by qCLASH (54):
ABCA12, AC132217.2, AKR1B1, ARL8A, CCT4, CLDN1, CLN5, CTAGE8, CTDNEP1, EIF4H, EPHB3, ERF, EXT1, FLOT2, FTL, GTPBP4, H2AC12, H4C15, HEXA, HSPB1, IMP4, KLC2, KRT18, LGALS1, LRRK1,
MAP4K1, METTL24, MT-ATP6, MT-ATP8, MT-CO3, MT-ND2, MT-ND4L, NELFB, PDXDC1, QARS1, QRFPR, RIOK1, RNF135, RPL18A, RPL5, RPS24, RPS28, RPUSD3, RRN3, SHKBP1, SLC35F6, SSRP1, SVEP1, TMEM107, WASH6P,
WDR48, WIPI1, ZFPM1, ZNF629

microRNA: hsa-miR-26a-5p
